Set: cranial neural crest
Species: Danio rerio
Database: FishEnrichr library Phenotype GeneRIF Predicted zscore
Set type: genes predicted for the term from their co-expression with genes already linked to it

Genes (102):
- sdc2 (syndecan 2)
- ngs (notochord granular surface)
- shhb (sonic hedgehog signaling molecule b)
- jun (Jun proto-oncogene, AP-1 transcription factor subunit)
- tp63 (tumor protein p63)
- gli2b (GLI family zinc finger 2b)
- fzd7a (frizzled class receptor 7a)
- col10a1a (collagen, type X, alpha 1a)
- slc1a2b (solute carrier family 1 member 2b)
- atoh8 (atonal bHLH transcription factor 8)
- cav1 (caveolin 1)
- fzd2 (frizzled class receptor 2)
- col11a2 (collagen, type XI, alpha 2)
- lum (lumican)
- sox9a (SRY-box transcription factor 9a)
- dld (deltaD)
- smad1 (SMAD family member 1)
- ajuba (ajuba LIM protein)
- itga6b (integrin subunit alpha 6b)
- aqp3a (aquaporin 3a)
- slit3 (slit homolog 3 (Drosophila))
- ntn1b (netrin 1b)
- cd2ap (CD2 associated protein)
- sulf1 (sulfatase 1)
- entpd5a (ectonucleoside triphosphate diphosphohydrolase 5a)
- dlx5a (distal-less homeobox 5a)
- nr2f1a (nuclear receptor subfamily 2, group F, member 1a)
- pou3f2b (POU class 3 homeobox 2b)
- cavin1b (caveolae associated protein 1b)
- hey1 (hes related family bHLH transcription factor with YRPW motif 1)
- slc26a2 (solute carrier family 26 member 2)
- ackr3b (atypical chemokine receptor 3b)
- yap1 (Yes1 associated transcriptional regulator)
- ism1 (isthmin 1)
- serpinh1b (serpin peptidase inhibitor, clade H (heat shock protein 47), member 1b)
- s1pr1 (sphingosine-1-phosphate receptor 1)
- wnt3 (wingless-type MMTV integration site family, member 3)
- lamb1a (laminin subunit beta 1a)
- epha4a (eph receptor A4a)
- itgb3a (integrin subunit beta 3a)
- tgfb3 (transforming growth factor, beta 3)
- lfng (LFNG O-fucosylpeptide 3-beta-N-acetylglucosaminyltransferase)
- mdka (midkine a)
- mgp (matrix Gla protein)
- ccn2a (cellular communication network factor 2a)
- ihhb (Indian hedgehog signaling molecule b)
- hoxd4a (homeobox D4a)
- creb3l2 (cAMP responsive element binding protein 3 like 2)
- zbtb16a (zinc finger and BTB domain containing 16a)
- nog2 (noggin 2)
- col2a1a (collagen, type II, alpha 1a)
- frem1b (Fras1 related extracellular matrix 1b)
- boc (BOC cell adhesion associated, oncogene regulated)
- notch3 (notch receptor 3)
- enc3 (ectodermal-neural cortex 3)
- ptch2 (patched 2)
- nr2e1 (nuclear receptor subfamily 2, group E, member 1)
- fabp7a (fatty acid binding protein 7, brain, a)
- nanos1 (nanos homolog 1)
- cav3 (caveolin 3)
- mmp14a (matrix metallopeptidase 14a (membrane-inserted))
- plod1a (procollagen-lysine, 2-oxoglutarate 5-dioxygenase 1a)
- wnt16 (wingless-type MMTV integration site family, member 16)
- sema3d (sema domain, immunoglobulin domain (Ig), short basic domain, secreted, (semaphorin) 3D)
- col18a1a (collagen type XVIII alpha 1 chain a)
- foxc1b (forkhead box C1b)
- rasl11b (RAS-like, family 11, member B)
- mespbb (mesoderm posterior bb)
- znf503 (zinc finger protein 503)
- cdh2 (cadherin 2, type 1, N-cadherin (neuronal))
- smyhc1 (slow myosin heavy chain 1)
- col4a5 (collagen type IV alpha 5 chain)
- gli2a (GLI family zinc finger 2a)
- abcc6a (ATP binding cassette subfamily C member 6a)
- twist3 (twist3)
- wls (Wnt ligand secretion mediator)
- jupa (junction plakoglobin a)
- neurog1 (neurogenin 1)
- pcdh18b (protocadherin 18b)
- col1a1b (collagen, type I, alpha 1b)
- cdon (cell adhesion associated, oncogene regulated)
- fgfr2 (fibroblast growth factor receptor 2)
- pard6gb (par-6 family cell polarity regulator gamma b)
- sparc (secreted protein, acidic, cysteine-rich (osteonectin))
- net1 (neuroepithelial cell transforming 1)
- meis1b (Meis homeobox 1 b)
- col9a1b (collagen, type IX, alpha 1b)
- ntn2 (netrin 2)
- igf2bp1 (insulin like growth factor 2 mRNA binding protein 1)
- fgfr3 (fibroblast growth factor receptor 3)
- col4a6 (collagen, type IV, alpha 6)
- egf (epidermal growth factor)
- mmp2 (matrix metallopeptidase 2)
- hapln1a (hyaluronan and proteoglycan link protein 1a)
- cemip2 (cell migration inducing hyaluronidase 2)
- dlx3b (distal-less homeobox 3b)
- fzd8a (frizzled class receptor 8a)
- dla (deltaA)
- sfrp5 (secreted frizzled-related protein 5)
- meis3 (myeloid ecotropic viral integration site 3)
- slc4a4a (solute carrier family 4 member 4a)
- ewsr1a (EWS RNA binding protein 1a)
